Set: mitotic DNA replication (GO:1902969)
Species: Caenorhabditis elegans
Database: WormEnrichr library GO Biological Process GeneRIF
Set type: genes linked to the term through PubMed papers that mention both

Genes (17):
apx-1 cdc-48.1 cdt-1 clk-2 cul-2 cyb-3 drh-3 lrr-1 mir-35 nono-1 npl-4.1 slx-1 tlk-1 top-2 ubxn-3 ufd-1 ztf-8
